Organism: Homo sapiens
Source: Enrichr library DisGeNET
Set type: genes associated with a disease
Resource: https://www.disgenet.org

Genes (24):
NDUFA11, NDUFV1, NDUFAF5, GFAP, NDUFAF4, PIK3CA, NDUFS4, NDUFAF1, NDUFS1, NDUFB3, TIMMDC1, NDUFV2, FOXRED1, NDUFAF3, TMEM126B, NUBPL, NDUFS3, NDUFS2, NDUFA1, AKT1, PTEN, NDUFAF2, NDUFS6, NDUFB9

Set: Progressive macrocephaly
